# acetylcholine synaptic transmission variant

Organism: Caenorhabditis elegans
Source: WormBase phenotype annotations

Animals exhibit variations in the process of acetylcholine neurotransmitter-based communication from a neuron to a target cell across a synapse compared to control.

Genes whose perturbation gives this phenotype (6):
- acr-2 (Acetylcholine receptor subunit beta-type acr-2): (allele) WBPaper00038410
- nra-2 (Nicalin): (allele) WBPaper00034730
- goa-1 (Guanine nucleotide-binding protein G(o) subunit alpha): (allele) WBPaper00031872
- unc-38 (Acetylcholine receptor subunit alpha-type unc-38): (allele) WBPaper00034730
- eat-6 (Sodium/potassium-transporting ATPase subunit alpha): (allele) WBPaper00031996
- acr-16 (Acetylcholine receptor subunit alpha-type acr-16): (allele) WBPaper00034730

Further genes annotated to more specific terms (4):
- eat-18 (uncharacterized protein)
- lev-1 (Acetylcholine receptor subunit beta-type lev-1)
- lev-10 (CUB domain-containing protein)
- lev-8 (AcetylCholine Receptor)

Identifier: WBPhenotype:0000656
Parent terms: is a synaptic transmission variant
Child terms with annotated genes: ligand gated channel activity variant (5)
